Organism: Mus musculus
Source: Gene Ontology annotations
Aspect: biological process
Evidence codes: ISO sequence orthology

Genes annotated directly (1):
- Chrm3 (cholinergic receptor, muscarinic 3, cardiac): involved in, ISO

GO term: negative regulation of heart rate by acetylcholine
The process in which acetylcholine released from vagus nerve endings binds to muscarinic receptors on the pacemaker cells and decreases the rate of heart muscle contraction.
Identifier: GO:0003063
Parent terms: is a regulation of heart rate by chemical signal; is a negative regulation of heart rate; part of regulation of systemic arterial blood pressure by acetylcholine
